TRPM3 (Homo sapiens): relations recorded in curated interaction databases

TRPM3 interacts with AKAP17A (IntAct/BioGRID) [PMID 28514442, 33961781]; BHLHA15 (BioGRID) [PMID 33961781]; CHCHD10 (IntAct/BioGRID) [PMID 28514442, 33961781]; CLEC3A (BioGRID) [PMID 33961781]; CXCL14 (BioGRID) [PMID 33961781]; DDX54 (BioGRID) [PMID 33961781]; EGFR (BioGRID) [PMID 28065597]; GNLY (BioGRID) [PMID 33961781]; H1-7 (BioGRID) [PMID 33961781]; HNF4A (BIND) [PMID 14988562]; LRP3 (BioGRID) [PMID 33961781]; NHLH2 (BioGRID) [PMID 33961781]; ONECUT1 (BIND) [PMID 14988562]; OSM (IntAct/BioGRID) [PMID 26186194, 28514442, 33961781]; PHC1 (IntAct/BioGRID) [PMID 28514442, 33961781]; PRNP (BioGRID) [PMID 36543142]; PRR20A (BioGRID) [PMID 33961781]; PRR20B (BioGRID) [PMID 33961781]; PRR20C (BioGRID) [PMID 33961781]; PRR20D (BioGRID) [PMID 33961781]; PRR20E (BioGRID) [PMID 33961781]; RNF123 (BioGRID) [PMID 29676528]; SENP3 (BioGRID) [PMID 33961781]; TFPT (BioGRID) [PMID 33961781]; TNFRSF13B (BioGRID) [PMID 33961781].
TRPM3 interacts with TNFSF12 (BioGRID) [PMID 33961781]; ZRSR2 (IntAct/BioGRID) [PMID 26186194, 28514442, 33961781].